# THO complex

Organism: Nakaseomyces glabratus CBS 138
Source: Gene Ontology annotations
Aspect: cellular component
Evidence codes: IEA electronic annotation

The THO complex is a nuclear complex that is required for transcription elongation through genes containing tandemly repeated DNA sequences. The THO complex is also part of the TREX (TRanscription EXport) complex that is involved in coupling transcription to export of mRNAs to the cytoplasm. In S. cerevisiae, it is composed of four subunits: Hpr1p, Tho2p, Thp1p, and Mft1p, while the human complex is composed of 7 subunits.

Genes annotated directly (1):
- CAGL0J05654g: part of, IEA

Identifier: GO:0000347
Parent terms: is a nuclear protein-containing complex
